Set: decreased interleukin-6 secretion
Species: Mus musculus (genes given as human orthologs)
Database: Harmonizome dataset MPO Gene-Phenotype Associations
Description: reduction in the production or release of a cytokine that stimulates the growth and differentiation of B-cells and is also a growth factor for hybridomas and plasmacytomas, and is produced by many different cells including T-cells, monocytes and fibroblasts (Mammalian Phenotype Ontology, MP_0008706)
Link: http://www.informatics.jax.org/searches/Phat.cgi?id=MP:0008706
Set type: phenotype
Association: gene-phenotype associations from phenotyping studies of knockout mice
Measurement: association by various assays depending on phenotype

Genes (75):
- APOE (apolipoprotein E)
- AZI2 (5-azacytidine induced 2)
- CARD9 (caspase recruitment domain family member 9)
- CC2D1A (coiled-coil and C2 domain containing 1A)
- CCR2 (C-C motif chemokine receptor 2)
- CCR5 (C-C motif chemokine receptor 5)
- CD14 (CD14 molecule)
- CD200R1 (CD200 receptor 1)
- CD36 (CD36 molecule (CD36 blood group))
- CLEC4E (C-type lectin domain family 4 member E)
- CLEC6A (C-type lectin domain containing 6A)
- CLIC4 (CLIC family member 4)
- CNPY3 (canopy FGF signaling regulator 3)
- CORO1A (coronin 1A)
- CXCL6 (C-X-C motif chemokine ligand 6)
- DHX58 (DExH-box helicase 58)
- F3 (coagulation factor III, tissue factor)
- FASTK (Fas activated serine/threonine kinase)
- FCER1G (Fc epsilon receptor Ig)
- FCMR (Fc mu receptor)
- GADD45B (growth arrest and DNA damage inducible beta)
- IDO2 (indoleamine 2,3-dioxygenase 2)
- IFIH1 (interferon induced with helicase C domain 1)
- IFIT2 (interferon induced protein with tetratricopeptide repeats 2)
- IFNAR1 (interferon alpha and beta receptor subunit 1)
- IKBKB (inhibitor of nuclear factor kappa B kinase subunit beta)
- IKBKG (inhibitor of nuclear factor kappa B kinase regulatory subunit gamma)
- IL17RB (interleukin 17 receptor B)
- IL1R1 (interleukin 1 receptor type 1)
- IL1RAP (interleukin 1 receptor accessory protein)
- IL33 (interleukin 33)
- IRAK2 (interleukin 1 receptor associated kinase 2)
- IRAK4 (interleukin 1 receptor associated kinase 4)
- IRF5 (interferon regulatory factor 5)
- LGMN (legumain)
- LY96 (lymphocyte antigen 96)
- MAP3K8 (mitogen-activated protein kinase kinase kinase 8)
- MAVS (mitochondrial antiviral signaling protein)
- MYD88 (MYD88 innate immune signal transduction adaptor)
- NAMPT (nicotinamide phosphoribosyltransferase)
- NFKB1 (nuclear factor kappa B subunit 1)
- NFKBIZ (NFKB inhibitor zeta)
- NLRC5 (NLR family CARD domain containing 5)
- NOD1 (nucleotide binding oligomerization domain containing 1)
- NOD2 (nucleotide binding oligomerization domain containing 2)
- PBK (PDZ binding kinase)
- PELI1 (pellino E3 ubiquitin protein ligase 1)
- PIM2 (Pim-2 proto-oncogene, serine/threonine kinase)
- PLA2G2D (phospholipase A2 group IID)
- RIPK2 (receptor interacting serine/threonine kinase 2)
- SELENOK (selenoprotein K)
- SH2D3C (SH2 domain containing 3C)
- SIGLEC1 (sialic acid binding Ig like lectin 1)
- SLC15A4 (solute carrier family 15 member 4)
- SMAD3 (SMAD family member 3)
- SQSTM1 (sequestosome 1)
- STIM1 (stromal interaction molecule 1)
- TICAM1 (TIR domain containing adaptor molecule 1)
- TICAM2 (TIR domain containing adaptor molecule 2)
- TIRAP (TIR domain containing adaptor protein)
- TLR1 (toll like receptor 1)
- TLR2 (toll like receptor 2)
- TLR4 (toll like receptor 4)
- TLR5 (toll like receptor 5)
- TLR6 (toll like receptor 6)
- TNFAIP3 (TNF alpha induced protein 3)
- TNFRSF14 (TNF receptor superfamily member 14)
- TNFRSF1A (TNF receptor superfamily member 1A)
- TNFSF11 (TNF superfamily member 11)
- TOLLIP (toll interacting protein)
- TRADD (TNFRSF1A associated via death domain)
- TRAF3IP2 (TRAF3 interacting protein 2)
- TRAF6 (TNF receptor associated factor 6)
- UNC93B1 (unc-93B1 regulator of TLR signaling)
- VDR (vitamin D receptor)
